Organism: Arabidopsis thaliana
Source: Gene Ontology annotations
Aspect: biological process
Evidence codes: IBA biological aspect of ancestor

Genes annotated directly: involved in, IBA (9):
CDC20.1, CDC20.5, AT5G27945, CDC20.3, FZR2, CCS52A2, CDC20.4, CDC20.2, FZR3

GO term: positive regulation of anaphase-promoting complex-dependent catabolic process
Any process that activates or increases the frequency, rate or extent of anaphase-promoting complex-dependent catabolic process.
Identifier: GO:1905786
Parent terms: is a positive regulation of proteasomal ubiquitin-dependent protein catabolic process; is a regulation of anaphase-promoting complex-dependent catabolic process
Regulates: positively regulates anaphase-promoting complex-dependent catabolic process
